Phenotype: abnormal negative regulation of mitotic DNA replication initiation resulting in complete rereplication
Species: Schizosaccharomyces pombe
Database: PomBase single-locus phenotype annotations
Description: A regulation phenotype observed in the vegetative growth phase of the life cycle in which negative regulation of the initiation of mitotic DNA replication is abnormal, resulting in one or more rounds of rereplication of the entire genome.
Identifier: FYPO:0001425
Synonyms: abnormal negative regulation of DNA replication initiation during vegetative growth, resulting in complete rereplication; abnormal negative regulation of mitotic DNA replication initiation resulting in complete re-replication
Parent terms: is a abnormal negative regulation of mitotic DNA replication initiation
Child terms with annotated genes: abnormal negative regulation of DNA replication initiation during mitotic G2 phase resulting in complete rereplication (3); abnormal negative regulation of DNA replication initiation resulting in complete rereplication, with mitotic cell cycle arrest (2); abnormal negative regulation of mitotic DNA replication initiation resulting in complete rereplication, with otherwise normal S phase (1); mitotic DNA re-replication in absence of mitotic spindle (4)

Genes whose perturbation gives this phenotype (10):
- cdc13 (G2/M B-type cyclin Cdc13): cdc13delta (deletion, Flow cytometry data) PMID:9436991; cdc13delta (deletion, Flow cytometry data) PMID:8552194; cdc13delta (deletion, Flow cytometry data) PMID:10388806; 4 more
- cdc18 (MCM loader): cdc18-C(150-577) (partial_amino_acid_deletion, Overexpression, Flow cytometry data) PMID:10766248; cdc18+ (wild_type, Overexpression, Flow cytometry data) PMID:9353247; cdc18+ (wild_type, Overexpression, microscopy) PMID:9353247; 9 more
- cdc2 (cyclin-dependent protein kinase Cdk1/Cdc2): cdc2-L7 (amino_acid_mutation, Not assayed or wild type, Flow cytometry data) PMID:7796804
- cut2 (securin cut2): cut2-364 (partial_amino_acid_deletion, Not assayed or wild type, microscopy) PMID:8978688
- hus1 (checkpoint clamp complex protein Hus1): hus1-14 (unknown, Not assayed or wild type, Flow cytometry data) PMID:7796804
- orc2 (origin recognition complex subunit Orc2): orc2-3HA (fusion_or_chimera, Not assayed or wild type, Flow cytometry data) PMID:12419251
- pop1 (cullin 1 adaptor protein Pop1): pop1delta (deletion, Flow cytometry data) PMID:10209119
- pop2 (F-box/WD repeat protein Pop2): pop2delta (deletion, Flow cytometry data) PMID:10209119; pop2delta (deletion, Flow cytometry data) PMID:9990507; pop2delta (deletion, Flow cytometry data) PMID:9653157
- rum1 (CDK inhibitor Rum1): rum1+ (wild_type, Overexpression, Flow cytometry data) PMID:8598285; rum1+ (wild_type, Overexpression, Flow cytometry data) PMID:10388806; rum1-OP (other, Not assayed or wild type, Flow cytometry data) PMID:8121488
- srw1 (substrate-specific mitotic G1 APC coactivator Srw1/Ste9): srw1+ (wild_type, Overexpression, Flow cytometry data) PMID:10921876; srw1+ (wild_type, Overexpression, Flow cytometry data) PMID:9398669

Further genes annotated to more specific terms (4):
cdc11, cdc4, cdc12, cdc8
